Organism: Sus scrofa
Source: Gene Ontology annotations
Aspect: molecular function
Evidence codes: IEA electronic annotation

Genes annotated directly (1):
- HERC5: enables, IEA

GO term: ISG15 ligase activity
Catalysis of the transfer of a ISG15 to a substrate protein via the reaction X-ISG15 + S = X + S-ISG15, where X is either an E2 or E3 enzyme, the X-ISG15 linkage is a thioester bond, and the S-ISG15 linkage is an isopeptide bond between the C-terminal amino acid of ISG15 and the epsilon-amino group of lysine residues in the substrate.
Identifier: GO:0061662
Parent terms: is a ISG15 transferase activity; is a ubiquitin-like protein ligase activity
